Organism: Saccharomyces cerevisiae S288C
Source: Alliance of Genome Resources disease annotations
Evidence codes: IEA electronic annotation

Associated genes (2):
- SCH9 (serine/threonine protein kinase SCH9): marker via orthology, IEA based on Akt1 (Rno)
- STE6 (ATP-binding cassette a-factor transporter STE6): implicated via orthology, IEA based on ABCB1 (Hsa)

Further genes annotated to more specific terms (11):
ALD6 PMC1 APM4 UGA1 ACB1 ALD2 ALD4 ALD5 ALD3 KSS1 FUS3

Disease: opiate dependence
A drug dependence that involves the continued use of opiate drugs despite despite problems related to use of the substance.
Identifier: DOID:2559
Synonyms: Disorder, Opioid-Related; Narcotic Abuse; Narcotic Abuses; Narcotic Addiction; Narcotic Dependence; ODS1
Parent terms: is a Narcotic-Related Disorders; is a drug dependence
Child terms with annotated genes: morphine dependence (3); heroin dependence (10)
